PMC10474437__F2
Homo sapiens, Harmonizome dataset PFOCR Pathway Figure Associations 2024

Differentially expressed non-coding RNAs and their regulatory networks in liver cancer (Pathway Figure Optical Character Recognition, )

Study: PMC10474437
Link: https://pfocr.wikipathways.org/figures/PMC10474437__F2.html
Set type: pathway
Association: protein-pathway associations extracted from figures in published literature
Measurement: association by literature curation

Genes (20):
SMAD2, TGFA, CTNNB1, SMAD1, SRC, PTEN, EGF, TP53, GRB2, E2F1, STAT3, CDK6, SMAD5, FOXA1, DKK3, ANXA11, HGF, CDK4, SMAD3, APC
